Organism: Homo sapiens
Source: DisGeNET, all sources
Class: Neoplastic Process

Score 0.1 to 0.3 (6):
- TNFRSF8 (TNF receptor superfamily member 8)
- TNF (tumor necrosis factor)
- TP53 (tumor protein p53)
- PDLIM7 (PDZ and LIM domain 7)
- SMUG1 (single-strand-selective monofunctional uracil-DNA glycosylase 1)
- CD274 (CD274 molecule)

Score below 0.1, mostly text-mined (393):
IL13, JAK2, PDCD1, CCL17, RTEL1, SOAT1, ATM, BCL2, GATA3, IL6, IL10, NFKBIA, AKT1, GSTT1, MDM2, STAT6, CFLAR, ALK, BCR, PRDM1, CD19, MS4A1, HLA-A, IL2, IL4,
PAX5, HPGDS, IGK, KRT20, MIR155, FAS, BCL6, CDKN1A, FUT4, GSTM1, GSTP1, HLA-DRB1, IGH, IRF4, MSX1, MYC, NFKB1, ABCB1, PIK3CA, PIK3CB, PIK3CD, PIK3CG, PTPRC, SCT, CCL22,
STAT3, SOCS1, ZHX2, TBC1D9, MIR155HG, XIAP, BLMH, BMI1, DDR1, CALCR, CALR, CD27, TNFSF8, CD34, CD70, CD79B, CCR4, CCR5, CTLA4, ETS1, FCGR3A, FOXO1, GRM5, IFNG, IL3RA,
IL12B, TNFRSF9, CXCL10, KDR, LGALS1, MGMT, MRC1, MT-CO2, MYD88, NFKB2, NOTCH1, OTX2, PIM1, POU2AF1, MAPK3, PSMB9, PTGS2, SDC1, CXCL12, SLC6A8, TNFAIP3, VDR, CD163, HDAC9, CHEK2,
NINL, DICER1, PRAME, PART1, AGO2, UGT1A1, AICDA, HDAC11, GLIS2, SLCO6A1, GSTK1, MTCO2P12, ACTB, ADAM10, ALOX15, BIRC3, BIRC5, ARHGDIB, RHOH, ARR3, ATR, TNFRSF17, BRAF, BTK, SERPING1,
CASR, CBFA2T3, CD28, CD38, CD40, CD58, CD63, CD68, CDC25C, CDK4, CDKN2A, CHEK1, FOXN3, CCR3, CCR7, CNR1, CR2, CSF1, CSF3, CCN2, CTNNB1, CXADR, CYP2C9, DCC, ACE,
DECR1, DPP4, ATN1, E2F3, E2F6, EBF1, EGR1, ELF3, EPHA3, ERBB2, ESR2, FCER2, FCGR3B, FGF2, FGFR2, FHIT, FKBP4, FOXC1, FOXD1, MTOR, GEM, GFER, GH1, CXCR3, GRM1,
GSTA1, GTF2H4, GYPA, GYPB, GYPE, HARS1, HBB, HDAC1, HFE, MNX1, HLA-DOA, HLA-DQB1, HLA-G, HLX, HOXB9, HTC2, ICAM1, IGF1, IGL, IL3, IL4R, IL5, IL7, IL10RA, IL13RA2,
IL17A, IRF5, ISL1, ITGAL, ITK, JAK1, KIR2DS1, KIR3DL1, KIR3DL2, KIR3DS1, KIT, STMN1, LGALS9, SH2D1A, MAL, MC1R, MEFV, MET, CD99, MKI67, MLH1, MMP9, MTX1, NBN, SEPTIN2,
NFKBIE, NKX2-2, NME1, NPAT, NPM1, OPCML, SERPINE1, SERPINA5, PIK3R1, PML, PMP22, POU2F2, PPP1R1A, PRKAR1A, MAPK7, PRSS3, PTPN1, PTPN2, PTPN11, RANGAP1, RAP1A, REL, RELB, RING1, BRD2,
SATB1, CCL3, CCL4, CCL5, CCL8, CCL11, SELL, SRSF5, SIX1, SLC22A2, SLN, SNAP25, SOX1, SPG7, SPI1, SPIB, SSX1, SSX2, STAT1, STAT5A, STAT5B, MAP3K7, TCF3, TRBV20OR9-2, TRG,
TRGC1, TERT, TGFB1, TGFBR2, TLR4, TNFRSF1B, TP73, TRAF1, TRAF3, TNFSF4, TNFRSF4, UCP1, VEGFC, WNT5A, XBP1, XPO1, XRCC1, ZAP70, ALMS1, CXCR4, CDR3, ULK1, PDE5A, TNFSF13, PROM1,
ARHGEF7, MCM3AP, MBD2, HGS, DEDD, MSC, CD83, CCL4L2, RGS6, IKBKE, HERPUD1, DLEC1, NR1I3, HDAC6, BCL2L11, RASGRP1, NAMPT, TRIM13, HCG9, GLRX3, ANP32B, TNFSF13B, SLC27A4, UBE2C, PSIP1,
RASSF1, ZHX1, KLRK1, HABP4, KDM4C, KDM6B, ACSBG1, RYBP, DAPK2, CADM1, PRDX5, POT1, FOXP1, B3GAT1, RABGEF1, ASCC1, MBTPS2, ISYNA1, SIRT6, TRIM33, TLR9, TERF2IP, BATF3, NLRP2, XPO5,
MIB1, MRTFA, CXCL16, RAPH1, MORC4, PPP1R2C, PDCD1LG2, CYB5B, FCRL4, HDAC10, UQCC2, HAVCR2, TSLP, CHRDL1, NAPRT, DRAM2, RBM45, MARCHF10, CYP4Z1, KLHDC8B, TIGIT, COPD, IL31, CCL4L1, MIR124-1,
MIR150, MIR17, MIR21, MIR24-1, MIR27A, MIR9-1, MIR9-2, MIR9-3, TARP, CXADRP1, SSX2B, MICA, KLRC4-KLRK1, COMMD3-BMI1, PCAT2, LINC02605, H3P42, H3P40

Disease: Childhood Hodgkin Lymphoma
UMLS: C0220644
